# Liver Neoplasms, Experimental (part 2 of 3)

Organism: Homo sapiens
Source: Harmonizome dataset CTD Gene-Disease Associations
Set type: disease
Association: gene-disease associations by manual literature curation
Measurement: association by literature curation

Genes, continued:
RRP1B, PHKG2, TTC39B, DEPDC7, LECT2, PES1, EIF4H, ARPP19, RPA3, SPINT2, RAPH1, BCAT2, ACVRL1, PARP14, MLEC, PDLIM5, NNAT, EBP, CYP27A1, TNFSF9, TUBB2A, ELK1, EIF2A, GAST, IFI30,
GRK5, PBX1, CLCN3, IFITM3, GM2A, MIF, PITPNC1, CLMN, SLC25A33, RFC2, PPIC, MAPKAPK3, PXMP2, TUFT1, LBR, RPL13A, UPB1, HIBCH, AASS, UGT2A1, USP1, MPC2, MRPL13, PCBP4, OAZ1,
AP3M1, S100A14, BRD3, TMX1, SPR, GDE1, MAD1L1, ECHDC3, RCBTB2, PCBP2, POLD2, SMC6, STRN3, ACTN1, PDHA1, FLNB, SGMS1, DNAJA2, TTC3, DBN1, NR1H2, PGS1, H3C8, NFAT5, CYP4A22,
ACY3, ETNK2, B3GALNT2, OSBPL5, SEMA3F, ABHD15, TMPRSS6, FKBPL, SNORD22, VBP1, ADORA2A, SERPINB1, SERINC2, DNAJC12, DEK, PMVK, IFI6, VAMP2, DYNC1H1, CAPNS1, MLLT11, SMPDL3A, SLC25A13, PCP4L1, TPP2,
NEDD4L, GLDC, TRIM2, YWHAQ, MRAS, IL1RAP, FZD2, ANKRD12, KCNJ8, MAP3K6, TAGLN2, SRGN, UCP1, DLGAP4, PNPO, RSL1D1, NMT1, SPINT1, DTNB, MTAP, ARSA, SH3BGRL3, PEX13, ACOT9, NAA38,
PLEK2, BCO2, TXN2, HSPA1L, THY1, SMAD4, TPM4, MUC1, MME, MT1X, CD86, CPEB4, DAG1, BOK, KYAT1, SLK, SLC23A2, MYCBP2, KCNN2, NUP153, RAD51C, SLC27A5, STARD4, RALA, COL12A1,
POLE, RAMP2, ZAP70, IL2RB, NEXN, COX7B, HEBP2, METAP2, VDAC2, PDGFB, CFTR, RESP18, NEK7, TULP4, ATP6V1F, XRN2, ACER3, CEBPG, SORD, FGF9, PTHLH, CD55, CD68, ALDOC, CAST,
GNRHR, CNN3, PPP1R10, LAMC1, F8, PTGR1, UGT1A8, SPART, PSMD13, GDPD5, BCO1, CD5L, AMOTL2, MAN1A1, BCKDK, ANXA8, APLP1, DCAF11, LPGAT1, TOR1B, PJA2, SBNO1, TNK2, NUAK2, QPRT,
SAA4, TEP1, GPC3, KNTC1, RPS20, COX6A1, SLC6A12, HHIP, FXYD3, LGALS2, S100A1, TEF, ARHGEF3, CLTC, IRF3, MAG, HIVEP2, ARAF, NGEF, ABL1, MMP10, SERPINC1, MAP3K8, HMGA1, RRAD,
RCAN1, ALDOB, DPY30, FBXW9, MYO18A, CRYZ, IRF9, PSME1, GC, TPT1, ITGA1, WDHD1, TANK, PPP1R3B, RARRES2, COX17, UBE2H, HMGCL, IFITM2, MRPS2, RRP9, HERC1, MRPL15, VNN3P, MIR34C,
MAEA, NIFK, CBFA2T3, SLFN5, ORMDL2, NEU2, QTRT1, TMEM14C, BCL2L13, FCHSD2, PPIH, PLLP, ADSS1, SGPL1, BAG4, BMP2K, CDR2, SLC43A1, TOMM70, CCT8, EPC1, TMEM176A, SMN1, COPE, EIF2AK3,
PSMB2, MB, BCL2L2, MX2, FOXA1, IDH2, LEF1, CYB5B, LAMA3, AEN, RASL11B, TSLP, ACBD3, CMPK2, ANXA7, RIGI, DHRS7, P4HA2, SPINK1, CDC7, OAF, SPC24, EGR3, ALDH1A2, EXO1,
MYH6, ALPI, CIDEC, TNFAIP8, RPS6KA1, SLC30A1, ADRB2, ABI1, ADIPOR1, SLC38A3, KIF4A, ACSM1, NPDC1, LGALS4, RGL1, HSD3B7, SEPTIN4, BOP1, PLEKHO1, MLPH, CCNT2, ZNF148, MIR96, PXYLP1, KIFC2,
MUC13, FICD, TWF2, EPDR1, KCTD3, SNRPE, BPHL, MRPL30, KNG1, GAD2, COX6A2, GLB1, APOM, CAVIN2, KRT15, TCN2, LTBR, GNG11, RDH11, TRIM16, CLIP1, ITGB2, SLC2A3, UCHL1, PRKAA1,
CKM, SLC9A1, MAP1B, CAPG, NQO2, RBM3, ADK, CXCL11, ANAPC1, PRTN3, ERCC3, AQP5, PSMD7, TOB2, KMO, NBR1, RBX1, FARS2, SLC44A4, COQ3, CIT, SLC16A2, ROBO1, NEO1, CDS1,
HTRA3, CCNA1, NID2, VAV3, ADARB1, LTA4H, TRIB2, HEPH, RHOQ, PTPRO, IRF6, CYC1, CAPN1, KLK3, NR4A2, HSD17B1, BIRC2, PCSK4, FAHD1, SFRP1, ODF2, TM9SF2, RBM38, NIBAN2, MCEE,
LIPH, PKDCC, STAT5A, NRF1, RGCC, ATP5PD, ABHD2, PLPP1, NME4, NFE2L1, MEOX2, ALDH9A1, TIAL1, AQP11, ITGB7, SEL1L, FAM20C, ETNPPL, HLTF, NDUFA13, UQCRH, RASGRF1, TUSC3, MUTYH, SAP18,
DDX46, COX7A2, LTBP2, SATB1, MIR193A, UGT2B10, PFDN2, CDCA2, ADRA1B, CAMKK2, HFE, FANCG, LIN7A, PRIM2, ATAD2, HDAC4, CAVIN3, CTTN, RPL31, SLC16A10, MYO5A, ERCC4, PAWR, SRSF1, ADORA2B,
PGPEP1, EED, ZFTRAF1, CGN, LANCL1, ORMDL3, EXOC4, MPP1, FAM110C, MYOM1, FBXO3, SYNJ2BP, MRPL45, MYL11, STAM2, XPNPEP2, SMPDL3B, MSRB2, TRMT6, MFSD1, PDK3, WNT2, CCAR1, GNA14, RCN2,
GMPPB, PIPOX, TRA2B, PDIA5, MBD2, IQGAP3, NTHL1, RGS4, PTPN1, SLC12A2, MCAM, BAG1, RPS6KA3, SLC6A9, HNF1A, CSK, MTR, PINK1, MAPK13, SLC10A2, UGT1A4, E2F7, TGFBR3, CD4, DNM1L,
GDF10, GLI1, GPSM2, RPS2, ATP1A1, CST3, SLC1A3, MEIS2, UBE3A, TRIM28, GALNT10, PALS2, TMEM140, MAGED2, FCGRT, NDST1, UQCRFS1, EPS8L2, COQ10B, RBM12, NDUFS5, GCAT, PIM3, USP7, HAO1,
RARG, TSC2, ANGPT1, LZIC, MKRN2, LGALSL, CXCL3, H6PD, PPIB, TSC1, SMC1A, HSPB6, PPP2CB, PTH1R, BLOC1S6, RICTOR, MAGOH, VARS2, ERO1B, PSMD5, ASH1L, AHSA2P, MYRIP, CCDC90B, MMP23B,
QTMAN, SHISA5, PNRC2, NT5C2, C1GALT1C1, ZNF207, SPSB2, PRRG4, SAT2, TIMM10, NPY, MAPKAPK2, PSAP, LCK, CSNK2A1, GRIN2C, S100P, C1QA, FBXO32, PIK3R1, OPA1, PSMD11, CDK2AP2, HDGF, AQP8,
RGS19, MFN1, VIPR1, POLR1B, LGR5, GPI, GFPT1, NFE2L3, NDUFS3, KIF5B, PRKAR2B, FCER1G, RIPK1, NOTCH2, FSHR, CACNA2D1, SYNE1, KRT14, FZD7, GK, SOX18, STK39, PFKFB3, NTS, COL5A1,
SLC39A14, SLC6A8, LIF, PREB, CEBPZ, WDR3, FBXO31, PTBP2, DYRK3, NDUFB4, RPL36, RAB13, SRR, TM6SF2, BICD2, BBS2, MRPL4, ORC6, CABYR, FBXO21, NAT8B, GBP3, CD83, MAP3K1, SLC1A1,
HPN, CHPT1, LASP1, MBNL2, ELAVL1, SLC22A4, UCP3, PTMA, CTSW, HM13, BAIAP2L1, PMM1, ACSM3, PUS1, CD81, MIR27A, LPP, LRTM1, GOSR2, SFXN2, MATR3, MCCC2, MPST, KDELR2, IFRD2,
UNC5CL, MYO5B, GPR18, EDA2R, EIF3H, AMDHD1, NOL7, GGNBP2, SPATA2L, ATF2, NRP2, CXADR, HBP1, COL11A1, PIK3R3, PGM1, AHNAK, MYH9, OCLN, PLA2G4A, DENND2B, PGLS, MPHOSPH6, GPR146, NFYA,
MLYCD, DLX5, NDE1, DMRT1, AADAC, SLC6A14, CNKSR3, CLIC3, STBD1, OMD, HSPB2, SLC66A2, CPOX, TENM2, HSPBAP1, MAP2K7, LGALS7, TLK2, SNRNP25, H2BC9, FBXO9, SLC20A2, UBE2V2, CPNE8, ATE1,
CXXC5, SLC16A12, ADAMTS9, TUBE1, NARS1, HACD1, RANBP2, PTS, HSBP1, ACYP1, CCNL2, MTF2, MAFG, CHRNA4, ATF6, C4B, COX5B, AZIN1, KRT7, MRE11, PEPD, CS, NPPA, EIF5A, SERF2,
ALKBH7, GAL3ST1, HGFAC, NDFIP2, DMTN, EPN3, TMC7, AKR1C4, SEZ6, AGMAT, NIPSNAP3A, FGD6, KHDRBS3, ATP13A1, MMD2, LMTK1, TSTD1, ADCY6, NMT2, PIAS1, MMP11, CENPI, FAM107A, MAPK7, ASPA,
ILK, STAT2, SMPD2, NTN4, KDSR, P2RX5, TRIM54, PSMD2, PBXIP1, IPO7, SLC25A22, PRKX, MASTL, NDUFB3, ECHDC2, FAM110B, CBLC, DAPP1, NETO2, PAK6, RPL18, DDX3Y, CSF1R, SPTAN1, ZNF292,
EMC4, LRP2, PFKL, SERPIND1, PYGM, VKORC1, FANCD2, CNN1, KMT2A, BLM, PLAC8, CSNK2B, TRAF5, HMGN3, ZWILCH, TACC1, OGN, PASK, MBNL1, CLTB, HINT1, RHOBTB1, S1PR3, STIL, MYOF,
ST3GAL6, PNPLA8, YWHAE, DAB2, KRT10, AGTR2, RFFL, MRPL17, XIST, OS9, REST, SLC13A5, CUX2, AKTIP, TFCP2L1, NELFE, HRG, WWC1, MAGED1, COXFA4, NDUFA1, RALGAPA1, PARP9, TMEM14A, TCP11L2,
OAS1, AP2M1, DEPDC1, PHLDB2, LAP3, BET1L, SPDL1, EPOR, AXIN2, ITGB4, MARK2, PHF20, SIAH1, WWC2, MTREX, AKIRIN1, FBXL3, SMYD5, GEMIN2, KLHL25, SETD7, CENPO, SURF6, ADH6, NUDCD2,
PARP16, MRPL54, CDC123, LCMT1, STAM, MRPL3, TAF13, VGLL4, PGM3, ASCL1, DBT, FLOT1, NUDT4, DNASE1L3, XAF1, ATP6V1B2, PAK2, NDUFAB1, PSME4, CYP39A1, OLR1, EZH2, SELENOW, SOX2, FKBP10,
WDR12, H1-5, DDHD1, PLBD1, TMCC1, MPZL2, PCF11, NPEPPS, MPP7, SLC39A11, EIF1AX, ERC2, LONRF3, WLS, CLEC11A, SNRPA1, QKI, GLCCI1, HDHD3, ATP9A, UFD1, ITSN1, PRKAR1A, ARID5B, PPRC1,
ATXN3, PRKCI, SLC12A3, CCR4, RRBP1, SLC41A2, PHIP, MAFB, DUSP4, FOSB, PHEX, SRSF2, E2F2, TIA1, UNC50, PWP2, MAD2L2, IMMP2L, GTF3C1, UBL5, PTTG1IP, BFAR, APOF, CMTM8, SEC22B,
PPDPF, MAN2B2, MIR27B, COPB1, ATAD3A, SENP7, CDK10, REPS1, ADTRP, HUWE1, SEC23IP, EIF2B2, TMEM147, FAM171A1, FAU, WBP1L, USP4, PTX3, TBX3, ZMYND12, EEF1AKMT2, KRT79, CYP4F12, SLFN13, SPRR2D,
CYP21A2, EMB, RAD54L, CHRNA2, PRKD1, GNA12, MEST, GAA, RGS5, AKR7A2, OGT, PTGIS, IGFBP7, KRT1, AK2, RET, PTGES, C8A, ATOSA, PKD1, H2AZ2, HSPB3, FZD6, SNX16, WAS,
MUM1, RTP4, UBA7, ARSB, MFAP2, TFB1M, PEX19, METRNL, NDUFS2, RRAGC, FAABTP, DVL1, SLC48A1, TMEM43, BRAF, FAAH, MYH7, NCOR2, FDXR, NTRK1, IDH3A, SPTBN1, LHCGR, SLC25A37, NFYB,
NCOA4, BSCL2, UBE2D3, LSR, CDK5R1, SPRY4, PTPRG, MSX2, ORC1, EPB41L2, UBAC1, TMEM53, PAQR7, UTP4, SH3BGRL2, MRPL50, TRIM11, CDC16, RHBDL2, OBP2A, UBE2E1, NOC3L, ERCC8, ADORA1, AGFG2,
PARP12, BRMS1, RPL12, AGPS, GPC4, DAAM1, IRGM, RFC1, EWSR1, HDLBP, IPO4, RHBDF1, MLC1, PRDX3, SLC39A7, CA8, AGTPBP1, TMEM176B, COBL, PCOLCE2, KHDRBS1, MYCBP, P2RY6, PTP4A3, ACP2,
PABPC4, FMOD, STX1A, KCNN4, NR2F1, TMPRSS2, SKIL, RIF1, EFHD1, H4C3, GULP1, PDCD5, ARRB1, FLNC, TCF3, MANF, DAXX, RPS6KA2, PSIP1, LMO7, SRSF3, PCOLCE, PPP1CB, EFNB1, FBN1,
GATM, DEPP1, LUM, NINJ1, SLC16A3, CCR7, TMEM209, ZC3H14, HARS2, COL26A1, HNRNPLL, SHROOM1, DOCK9, WDR4, QDPR, MACROH2A1, CLK4, PIK3R2, GPRC5C, NFE2, CTPS2, JCHAIN, CPB2, BMAL2, NECTIN2,
DEDD, TREM2, CYB5R1, HAAO, PHLDB1, MSH3, TBC1D8, RPL24, PLOD3, HNRNPA3, ADCY7, STX3, KLF15, LTBP1, SERTAD1, EIF4B, EPHA2, CLIC4, WIPI1, ADAM11, MPHOSPH9, KYAT3, SUCNR1, WDR47, YTHDF2,
LRATD1, FAM114A1, SDSL, ACAD8, PGGT1B, MRPL24, RASSF7, DDX27, SMS, SUSD4, SIRT5, PPIL1, P2RY4, PRKAG1, SIN3A, UACA, VCPIP1, TSPAN1, RDH5, HPS3, NEFL, PRKDC, CFL1, EPAS1, VDR,
FBP2, MFAP4, IMPA2, RAD23A, ARF1, SMPD3, DFFA, CYP27B1, MX1, PSEN1, TUBB3, CCR5, MTCH2, SRSF11, SH3BGRL, OGFRL1, DDX1, TYK2, MXD3, EPS15, CD3G, ARRDC4, RBM5, LZTFL1, DEGS1,
WNT3A, NEAT1, MN1, RPS16, ARL5B, TLE1, CIDEB, SASH1, FAIM, PHF20L1, COL2A1, NTRK2, TLR4, OSMR, GNAI2, RASA1, ALDH3B1, FUT8, ENG, MAP2K5, ST13, RUNX3, RLF, NUP107, EAF1,
KLHL13, NEDD1, WDR5, RARS1, CERS5, PLSCR2, RNF19A, TSPAN33, IFI16, CEP70, SLC49A4, DHTKD1, MICB, ANKRD46, ITGB1BP1, MRPL20, SLC39A5, SNTB1, TPST2, NXPH3, CUTC, ARFGAP2, SRPX2, MRPL33, ARL8B,
DNTT, MRPS15, MTIF2, BIN3, EIF3L, MRPL22, POLRMT, HAUS1, MIR200A, SOCS7, PDIK1L, ASB6, ASB7, ATP5F1C, PLCD1, SPRED1, PCP4, UBFD1, CTNND2, AGPAT2, STK38, DUSP16, TIMM23, RAB11A, ASRGL1,
AHRR, OGDH, CD69, BACE1, PECR, FANCI, TWIST1, MEF2A, ARPC1B, ITPR3, BHLHE41, APC, ALOX5, PTPN11, AKR1B1, LPCAT3, MACROD1, ADCY9, QPCT, PLD3, MSRA, PSMD6, LRPAP1, ARHGAP26, REV3L,
FGF12, REEP5, IRX3, FLT4, CLCF1, FOXJ1, SMURF2, EVL, TIAM1, CD163, GPATCH4, ZMYND8, FGFBP1, CYP4F2, GTF2I, ADD1, NGLY1, ADAM15, SPAST, LIN7C, KRT6A, MRPS28, PTPA, ATL1, PIAS3,
TXNDC16, GOLIM4, BET1, NDUFA9, TMEM177, KRT20, XPNPEP1, E2F4, LRP11, UTP20, STK24, GINS4, STYX, NPC1, GLIPR1, CALU, LY96, EIF3B, POLG, DBF4, TPM2, CCL8, ERBB4, SYNCRIP, TP53BP2,
CEP97, AKR1E2, VMO1, HDDC3, USP6NL, SUPT5H, PATL1, TBC1D19, MEGF8, MAST2, PTK6, SPNS2, STRA13, PKNOX1, CCDC126, CEP83, BMP15, PDX1, NFKBIE, MT1H, IL6R, CDA, LAPTM5, MT-CO2, IFNGR2,
DUSP2, GRIA3, KIF1B, BMP6, MIR21, PLCG1, MSMB, COL14A1, UOX, ABTB2, DNAJC10, MATN2, CDCA7L, PELO, ATP5MF, PIK3R5, CLEC2D, ACAD9, CHRNB1, CSNK1E, SLC28A2, COX15, AIFM2, SCG5, COX7A1,
AAAS, BEX4, WNT1, SERPINB6, CD27, MTPN, COPS4, WBP4, MRPL16, CREB3L2, HSPA13, ZC3H13, PLEKHH1, RBP2, SDAD1, CENPQ, ABCA3, PKN2, NOL8, C4A, UGT1A5, CTHRC1, PRMT3, UHMK1, SEPTIN6,
OASL, MTMR7, PIK3AP1, TRIP10, PAN2, NR4A3, COL6A1, APOD, HMOX2, MAPK10, AMPD3, TNFRSF9, SORBS1, ALDH5A1, SLIT2, TOP2B, FBN2, ETV5, ATF1, BCAR3, COL4A2, CCNL1, CAMK2G, BAG2, LPXN,
NUP88, COMTD1, TRPM4, G2E3, GDNF, ABCF2, DCBLD2, FUCA1, FGD4, CARD10, TIMM17A, DPP3, CLEC10A, RAC1, ATP7A, LYN, CHI3L1, CHAF1A, PCDH7, NIBAN1, SMARCA4, IL17A, TRAPPC6A, TSPAN17, FAHD2A,
TRAPPC4, AGGF1, SBDS, NSUN6, ARL15, APOL3, IGDCC3, RPE, TOR2A, DHX35, FBXW2, PPP4R3A, ATG2B, ORC5, METTL9, GLT8D1, RIN3, TMEM33, ZFP91, UPF2, APBB1IP, RPS21, NANS, DDX10, CD84,
SAR1B, ANGPTL3, MAP4K1, FEM1B, ARID5A, CENPL, HIRIP3, KDM5A, CDK12, RAB24, SPRR1B, RBM4, TTL, BCS1L, SART1, MAPRE3, WDR36, ERBIN, PHKA2, ARID4A, RNMT, ORC4, ABHD12, OSTC, LYPLAL1,
TRIM32, MYH2, YPEL3, WDR1, CKAP4, F11, CDC14B, PGM2L1, CENPM, TJP3, TUFM, KLF11, RAD18, TP53I3, DPYSL2, EIF4G1, TP73, PPM1D, PPIA, FGFR3, CHST13, GATD3, ZNF552, RAB9A, ASNSD1,
FAM3D, DNAI1, ITGA2B, NUCKS1, CRABP1, NCOA7, FANCC, CEL, MRPL12, PRKACB, CYP2J2, CD34, TRAF6, TNNI2, KALRN, NAB1, MCF2L, CDC42BPA, C1QC, YPEL5, CAMK2A, ERN1, GHITM, ADSL, SLC17A8,
MXRA7, SSB, NEDD8, CKAP5, RBCK1, ARIH2, GNG4, SCIN, NMB, AGFG1, IARS1, ANKRD17, GCSH, CYP2U1, NME6, EPB41, TRIM14, SAC3D1, FEZ2, MBD3, SH3PXD2A, TLCD4, SRP9, DYSF, SLC2A8,
KRT80, TNNC2, NADK, TGIF2, BLCAP, MYD88, MT3, DHX16, ACAP2, BTF3L4, COLQ, SNX7, ALG3, KDM2A, GTF3C4, HOGA1, MRPL40, CMTM3, ARMCX1, TUBD1, LOXL2, MED1, PALS1, TRIM47, SLC5A11,
HBS1L, TMEM120A, IL11RA, ARF4, UROC1, MAK16, CASKIN2, MINDY2, EAF2, AUH, CSTA, BRD2, TRIM24, DYRK2, EDEM1, SMOC2, BBX, CSF3, ZC3H11A, BEX1, TPD52L1, BCL2L14, ROCK2, SCX, ITM2C,
ITM2A, OTUD7B, PURB, ASAH2, PTPN6, PIAS2, POLK, CD3E, CCDC86, TCEAL8, SPHK2, RNF6, ERP44, BIRC6, SOX13, DNER, SIK1, SOX5, GOLGA2, TRMT1, RAB31, GPCPD1, SPRY2, ITGB3, SYP,
CANX, MEF2C, ACTN4, PDPN, SLC47A1, CUX1, LATS2, COX6B1, MEX3B, NUP58, C2, RBMS1, CXCL13, MAP3K14, PPIF, JUP, ITGA5, TMBIM6, TMEM64, MIR93, CTDSP2, REN, MRPL57, APOOL, RNF170,
PLA2G2D, FUT2, BLTP3B, ABCB7, CALR3, RABIF, KLHL8, EXTL1, HDAC11, NUP133, SYTL4, SLC25A28, PRG2, TOMM22, DHX33, CTR9, TEX9, TBC1D7, DYNLRB1, CEP85, OTUD5, PUS10, SLC66A3, FANCL, ABCB9,
MRPL18, AP2B1, SKI, PDCL3, ME2, ARPC4, CELSR1, UBR4, PGM2, SLC25A23, COPB2, GIT2, TPH1, RASSF5, S100A3, NAGK, KTN1, OSBPL3, SMARCD2, RAB10, TMTC4, CYP2A13, ATP6V0E2, PEX3, CERT1,
AMHR2, POLD3, ADI1, LAMTOR2, TBCE, UPK1A, C5AR2, B3GNT9, ZNF106, TPRKB, PHF12, BRIX1, TUBGCP2, OIP5, SLC12A4, HILPDA, F13A1, TPMT, GMFB, CCT7, IMPA1, MERTK, HLF, ZYX, KIFC1,
EFEMP1, WT1, DMD, CGB3, NFATC1, PODXL, SSR1, IL4R, UBE2D2, SLC7A8, ACTR3, DUSP14, AJUBA, TCOF1, SLN, EPRS1, STT3A, SNN, KCNJ16, ITPK1, GSTO2, RAB7A, CILK1, SLC35B1, EEF1E1,
TINAGL1, SARAF, LDHD, RALGPS2, TMEM98, SLC25A19, ISOC1, TLR5, BAZ2B, TIMM13, RNF103, JADE1, LAT, SELL, ABHD17A, NCAM2, VEPH1, GOLGA8A, ELAC2, USP16, FBH1, ZDHHC23, PRPF6, TBXAS1, DDX56,
SLC35E3, LOXL4, DHX30, OIT3, FAM89A, MTERF3, PGAP1, LYVE1, HCCS, G3BP2, MEGF6, MED21, TIMM22, CDK5RAP3, TLR3, PIM2, RNF186, HPS5, EHMT2, SST, DACT1, TFAP2C, DHODH, PTBP1, RABGAP1L,
UBE2N, PTGFR, ARHGAP11A, DDT, SYNJ2, SMARCA2, NR5A1, IRAK1, IL7, CFP, SPATA7, SERINC1, BRWD1, CLIC5, CMTM6, SMYD3, RPRM, KANK1, TK2, FAF1, USPL1, SETD5, SGCB, MYL6, CEP57,
LARP6, MCC, UBE2K, TRAM1, SLC15A4, SEC23B, EHD2, ZCCHC2, HECA, RNF14, RPS13, PTPRA, SLC25A15, PLEKHA1, CDS2, PPM1G, SPA17, RPL28, ANO1, STX11, PIP5K1B, NEFH, ANKS1A, ZNF706, BCHE,
CYP2A7, MRPL47, PRXL2B, SCNM1, FAM110A, CA11, VPS18, SNRPC, ASB5, ABHD17B, ROM1, PRAP1, FOXJ3, NAA16, OSBPL9, ZNF23, PGLYRP2, CXCR3, CST6, NOG, KCNK1, FZD4, IL10RB, PLCE1, BCR,
TJP2, ALS2, AZGP1, ARHGEF7, SLCO3A1, COX7C, IQGAP1, ELOVL2, TBXA2R, POLB, MYL9, MPHOSPH8, ANAPC4, F13B, CHST14, RSF1, SLC75A1, MIR150, TMEM135, MRPS16, MIR214, PTRH2, NMRAL1, WASHC3, NEK9,
ONECUT2, FITM2, PAFAH1B2, UBR1, AMDHD2, NTAN1, VPS37B, DDX52, POGLUT2, XPOT, TET1, POLR1C, PPP4R1, SPPL2A, AFMID, TNS4, GUCY2C, HAUS7, MYOM2, SIRT7, KRCC1, EP400, RNH1, SPOCK2, RBBP5,
HYI, PEX5, RNASEH1, WDR31, TNFRSF18, RPL11, ST3GAL3, SMC5, PNLIPRP2, GRIN1, ART3, SLC17A5, IFT88, HAGH, PCSK2, SERPINA5, ANP32B, DIAPH3, THOP1, RPL9, FJX1, MFHAS1, ABHD6, SLC27A3, PABPN1,
DGKA, PLSCR4, DOCK4, HOMER2, SNRPA, MPRIP, IL9, PLEKHA5, ST3GAL4, SYT12, SEM1, SUOX, NCOA3, UBE2I, STC1, PLAGL1, MAL, NBL1, NSD2, SLC11A1, FRZB, RECK, LRRFIP1, GLRA1, NABP1,
RBM39, DPYSL4, TTN, ABCF1, HPCAL1, IDO1, VAT1, SEMA3C, SPARCL1, GBP1, GRIA1, HMGA2, LRP8, RIOK3, COTL1, DDR1, CLDN2, PPAN, SALL1, MEN1, RNF19B, ARMCX3, PIN1, KIF14, EEF1B2,
NPR2, NKD1, INTS6, SGO2, TSC22D2, SGK3, MATK, IFNAR2, CUL4A, FLG, SMARCA5, SOAT2, MKLN1, AHCYL1, ADPGK, KLHDC2, CHPF, ETFRF1, RWDD2B, COL17A1, TREH, HKDC1, ATAD1, CERS6, MRTO4,
GABPB2, BCAS1, UBR5, SYMPK, SCTR, TRMT10A, RANBP10, RIOK2, GNL2, PLAGL2, MICAL1, ACOT8, TSSC4, NPNT, HAPLN2, EARS2, DERA, MRPL38, PPM1M, VWCE, NOB1, TAF12, TMLHE, CLDN14, ZNF655,
EDC3, RBM26, COPS6, CYS1, MPND, DXO, C1QTNF12, ZNHIT3, MANBAL, TPK1, EIF3G, TGM4, DHX38, FBXL15, CYP4F11, DOCK3, SRFBP1, ASPDH, NSMCE1, ZZZ3, TMEM9B, SCAMP4, KLHDC7A, SERPINB9, HDAC5,
TM7SF2, IFIH1, DICER1, COL8A1, POLA2, MVK, SYK, HIVEP1, IL16, CALCA, RIPK3, ZFHX4, EEPD1, TMTC2, CNBP, H4C8, POLE3, AP1S2, SESN3, TIMM8B, SLC44A1, RUVBL1, CNN2, ATG12, GCDH,
STK17A, STAU2, RPS11, IRF2, DAO, GRHPR, SPRY1, USP3, NOTCH3, MXI1, AGRN, AGO2, FADS3, CYGB, CBL, NRXN1, KDELR3, SERBP1, ADRA2A, CGA, FANCB, ZFYVE21, ITSN2, FRAT1, SCFD1,
SCFD2, ACBD5, STARD10, GTF2A2, DERL2, RAD52, YME1L1, BRI3BP, ENSA, MDFIC, SUSD2, FN3K, RCBTB1, RHOF, PNPT1, FPR2, THOC1, ARPC5, PCMTD2, AIMP2, PELI2, NUP35, SLC8B1, FOSL2, ABCE1,
NMI, TRAIP, MAPK4, DAB1, MALT1, ARHGAP22, PRP4K, PAFAH1B3, PTBP3, INPP5A, MMP16, ETF1, PAPSS1, WDR26, CCDC80, IDH3B, TACC2, PLXNB2, PGAP2, NCF4, PLXDC2, BNIP2, SUCLA2, EIF2B4, PALM2AKAP2,
DTX4, RB1CC1, SCAMP1, RLIM, TNNI3, HOMER1, PDHB, OGA, IFI27, TTPA, FBLN5, CORO1A, UQCRC1, CARS1, VEGFD, TMEM82, ZNF593, FSCN3, HAVCR1, PPP1R1B, NR5A2, F2RL1, PPP1R12A, ALDH1A3, MAGEH1,
MRPS5, CA5A, PSMG2, LZTR1, RSPRY1, GTF2F2, ZFP64, EIF3K, SNX14, MAST3, AAMP, ATG16L2, DNASE2, MRPL55, H2AC6, POLR2K, CMAHP, PNPLA5, NEDD4, PTPN12, HLA-DMB, CDADC1, CITED1, WDR19, USP9X,
ARCN1, GTF2H1, CTSZ, PDP2, VAV1, VAV2, RAD54B, RAB5A, RPS25, KIF3B, CBX2, TCIRG1, POLR3K, DHX15, AQP2, NUP93, CLP1, KPNA3, PDCD6, PDCD11, CALML4, ABHD3, WDFY1, PCYT1A, MST1,
STARD5, GNPTAB, LDLRAD4, ZC3H8, MMACHC, RHOD, TIE1, CAB39L, ITIH1, DDX20, TMEM123, SEC24D, ELK3, SHISA2, ARSG, FGFR1, SUSD3, NXT1, ESPN, SFXN4, APTX, FYRD1, CLSTN2, PGAM2, PRELP,
MALL, VPS41, NUBPL, GRB7, TOM1, BCKDHB, SRPRA, ARHGDIA, GUCY1A1, ERO1A, NID1, FLCN, IFNA1, LIPA, BCL10, GINS1, GNAS, GHRL, INPP1, LRP4, CTCF, AMIGO2, CYP2R1, KCNK5, NHERF2,
CPM, PIK3C2A, COL5A3, LRIG1, DCTPP1, PDLIM3, CD276, WNT11, CD70, ZC3HAV1, GNRH1, MDH2, KCNQ1, RAPGEF5, WDR18, EEIG2, POMT1, CHP1, MOK, COL27A1, RHBDD2, HK3, B9D1, MRPS18A, ERP27,
NSG1, OSBPL10, ATP8B2, SPP2, H2BC14, TRAM2, VRK2, SEC13, FRMD8, SUZ12, PRMT5, NDUFS7, NARF, MNAT1, PRR16, GPSM1, MIPEP, MLX, SPRR2A, SUGT1, MIR22, YIPF5, MDC1, FOXN1, MAML1,
HERC3, CEP192, HOXD8, NSUN5, TM2D2, DUSP22, SLC22A3, FTSJ3, NUDT12, MTERF2, MFF, TMEM141, CLDN9, JAGN1, CASKIN1, KGD4, NEURL2, CYP2G1P, AARS1, EFHD2, CHN2, MPZL1, SULT2B1, PSMA3, IER5L

Link: http://ctdbase.org/detail.go?type=disease&acc=MESH:D008114
